Therapeutic Target Database, clinical trial target

Drugs by highest clinical status
Phase 3: ABT-263 (inhibitor)
Patented: PMID27744724-Compound-18 (inhibitor)

Function: Blocks dexamethasone-induced apoptosis. Mediates survival of postmitotic Sertoli cells by suppressing death-promoting activity of BAX. Promotes cell survival.
Class: B-cell lymphoma Bcl-2
Synonyms: KIAA0271; Bcl2-L-2; Bcl-2-like protein 2; BCLW
Gene: BCL2L2
Target: Apoptosis regulator Bcl-W (BCL-W)
